Gene list: nck
Species: Homo sapiens
Database: Harmonizome dataset GeneRIF Biological Term Annotations
Set type: biological term
Association: gene-biological term associations from literature-supported statements describing functions of genes
Measurement: association by literature curation

Genes (26):
- ARHGEF7 (Rho guanine nucleotide exchange factor 7)
- CD3E (CD3 epsilon subunit of T-cell receptor complex)
- CDC42 (cell division cycle 42)
- CRK (CRK proto-oncogene, adaptor protein)
- FASLG (Fas ligand)
- FGF2 (fibroblast growth factor 2)
- FYB1 (FYN binding protein 1)
- FYN (FYN proto-oncogene, Src family tyrosine kinase)
- GRB2 (growth factor receptor bound protein 2)
- ITSN1 (intersectin 1)
- LCP2 (lymphocyte cytosolic protein 2)
- MTOR (mechanistic target of rapamycin kinase)
- NCK1 (NCK adaptor protein 1)
- NCK2 (NCK adaptor protein 2)
- NCKIPSD (NCK interacting protein with SH3 domain)
- NPHS1 (NPHS1 adhesion molecule, nephrin)
- PAK1 (p21 (RAC1) activated kinase 1)
- PRL (prolactin)
- RAC1 (Rac family small GTPase 1)
- SHC1 (SHC adaptor protein 1)
- SRC (SRC proto-oncogene, non-receptor tyrosine kinase)
- VAV1 (vav guanine nucleotide exchange factor 1)
- VEGFA (vascular endothelial growth factor A)
- WAS (WASP actin nucleation promoting factor)
- WASF1 (WASP family member 1)
- WASL (WASP like actin nucleation promoting factor)
